neurodevelopmental disorder with behavioral abnormalities and childhood-onset spastic paraplegia
Rattus norvegicus, Alliance of Genome Resources disease annotations

A hereditary spastic paraplegia characterized by mild global developmental delay apparent from infancy, with mildly delayed walking and speech acquisition, mildly impaired intellectual development, behavioral abnormalities, and age-dependent, slowly progressive spastic paraplegia late in the first decade, resulting in gait abnormalities but not loss of ambulation, that has material basis in homozygous mutation in the TBCB gene on chromosome 19q13.

Identifier: DOID:0070718
Synonyms: NEDBSPG
Parent terms: is a autosomal recessive disease; is a hereditary spastic paraplegia
Evidence codes: IEA electronic annotation

Associated genes (1):
- Tbcb (tubulin folding cofactor B): implicated via orthology, IEA based on TBCB (Hsa)
